Organism: Homo sapiens
Source: Harmonizome dataset PID Pathways
Set type: pathway
Association: protein-pathway associations from curated pathways
Measurement: association by literature curation

Genes (73):
ADGRA2, AKT1, ANGPTL3, BCAR1, CASP8, CBL, CDKN1B, COL10A1, COL11A1, COL11A2, COL12A1, COL13A1, COL14A1, COL15A1, COL16A1, COL17A1, COL1A1, COL1A2, COL2A1, COL3A1, COL4A1, COL4A3, COL4A4, COL4A5, COL4A6,
COL5A1, COL5A2, COL6A1, COL6A2, COL6A3, COL7A1, COL8A1, COL8A2, COL9A1, COL9A2, COL9A3, CSF1, CSF1R, EDIL3, F11R, FGF2, FN1, HSP90AA1, IGF1R, ILK, IRS1, ITGAV, ITGB3, KDR, MAPK1,
MAPK3, MFGE8, PI4KA, PI4KB, PIK3C2A, PIK3CA, PIK3R1, PTK2B, PTPN11, PXN, RAC1, RHOA, ROCK1, RPS6KB1, SDC1, SPP1, SRC, TGFBR2, TLN1, VAV3, VCL, VEGFA, VTN

Set: Integrins in angiogenesis
Link: http://public.ndexbio.org/#/network/2ddeac89-6194-11e5-8ac5-06603eb7f303
